# abnormal S-phase DNA damage checkpoint during cellular response to methyl methanesulfonate

Organism: Schizosaccharomyces pombe
Source: PomBase single-locus phenotype annotations

A cell cycle checkpoint phenotype in which the S-phase DNA damage checkpoint (also known as the intra-S phase DNA damage checkpoint) is abnormal when the cell is exposed to methyl methanesulfonate. The S phase DNA damage checkpoint slows progression through S phase in response to DNA damage.

Genes whose perturbation gives this phenotype (4):
- cds1 (replication checkpoint kinase cds1): cds1delta (deletion, Flow cytometry data) PMID:23071723
- mrc1 (claspin): mrc1delta (deletion, Flow cytometry data) PMID:26201080
- pol1 (DNA-directed DNA polymerase alpha catalytic subunit POL1): swi7-1 (amino_acid_mutation, Not assayed or wild type, Flow cytometry data) PMID:23071723
- swi1 (replication fork protection complex subunit Swi1): swi1-111 (unknown, Not assayed or wild type, Flow cytometry data) PMID:26201080; swi1-111 (unknown, Not assayed or wild type, Flow cytometry data) PMID:23071723

Identifier: FYPO:0006436
Synonyms: abnormal intra-S phase DNA damage checkpoint during cellular response to methyl methanesulfonate; abnormal mitotic S-phase DNA damage checkpoint during cellular response to methyl methanesulfonate; abnormal S-phase DNA damage checkpoint activation during cellular response to methyl methanesulfonate; abnormal S-phase DNA damage checkpoint during cellular response to methyl methanesulfonate during mitotic cell cycle; abnormal S-phase DNA damage checkpoint during cellular response to methyl methanesulfonate during vegetative growth; abnormal S-phase DNA damage checkpoint during cellular response to MMS
Parent terms: is a abnormal S-phase DNA damage checkpoint; is a abnormal mitotic cell cycle regulation during cellular response to methyl methanesulfonate
